# platelet dense granule

Organism: Mus musculus
Source: Gene Ontology annotations
Aspect: cellular component
Evidence codes: IEA electronic annotation; ISO sequence orthology

Electron-dense granule occurring in blood platelets that stores and secretes adenosine nucleotides and serotonin. They contain a highly condensed core consisting of serotonin, histamine, calcium, magnesium, ATP, ADP, pyrophosphate and membrane lysosomal proteins.

Genes annotated directly (1):
- Hps4 (HPS4, biogenesis of lysosomal organelles complex 3 subunit 2): located in, IEA; ISO

Further genes annotated to more specific terms (3):
- Itpr1 (inositol 1,4,5-trisphosphate receptor 1)
- Abcc4 (ATP-binding cassette, sub-family C member 4)
- Lamp2 (lysosomal-associated membrane protein 2)

Identifier: GO:0042827
Synonyms: bull's eye body; platelet dense body
Parent terms: is a secretory granule
Child terms with annotated genes: platelet dense granule membrane (3)
